Gene set: ANAPC2
Species: Homo sapiens
Database: Enrichr library huMAP
Set type: proteins that physically interact with the named protein or belong to its complex
Resource: http://proteincomplexes.org/

Genes (17):
ANAPC1, ANAPC10, ANAPC13, ANAPC15, ANAPC16, ANAPC5, ANAPC7, CDC16, CDC20, CDC23, CDC26, CDC27, CFAP97, FBXO5, FZR1, GNPTAB, GNPTG
